xanthine catabolic process
Danio rerio, Gene Ontology annotations

The chemical reactions and pathways resulting in the breakdown of xanthine, 2,6-dihydroxypurine, a purine formed in the metabolic breakdown of guanine but not present in nucleic acids.

Identifier: GO:0009115
Synonyms: xanthine breakdown; xanthine catabolism; xanthine degradation
Parent terms: is a purine nucleobase catabolic process; is a xanthine metabolic process
Aspect: biological process
Evidence codes: IBA biological aspect of ancestor

Genes annotated directly (1):
- xdh (xanthine dehydrogenase): involved in, IBA
